Organism: Mus musculus
Source: Gene Ontology annotations
Aspect: biological process
Evidence codes: IEA electronic annotation; ISO sequence orthology

Genes annotated directly (4):
- Tcf7l2 (transcription factor 7 like 2, T cell specific, HMG box): involved in, ISO
- Msh2 (mutS homolog 2): involved in, IEA; ISO
- Msh3 (mutS homolog 3): involved in, ISO
- Axin2 (axin 2): involved in, ISO

Further genes annotated to more specific terms (1):
Zmpste24

GO term: maintenance of DNA repeat elements
Any process involved in sustaining the fidelity and copy number of DNA repeat elements.
Identifier: GO:0043570
Parent terms: is a DNA metabolic process; is a chromosome organization
Child terms with annotated genes: maintenance of rDNA (1)
